new mitotic spindle pole body
Candida albicans SC5314, Gene Ontology annotations

The spindle pole body that is formed by spindle pole body duplication, and to which proteins involved in mitotic exit signaling (for example, the septation initiation network in fission yeast) localize.

Identifier: GO:0071958
Synonyms: new SPB
Parent terms: is a mitotic spindle pole body
Aspect: cellular component
Evidence codes: IBA biological aspect of ancestor; IEA electronic annotation

Genes annotated directly (1):
- CAALFM_C204740CA (uncharacterized protein): is active in, IBA

Genes annotated directly: located in, IEA (4):
CLB2, CDC28, MOB1, CDC15
